Gene list: ATP-dependent DNA helicase activity (GO:0004003)
Species: Caenorhabditis elegans
Database: WormEnrichr library Coexpression Predicted GO Molecular Function 2018
Set type: genes predicted for the term from their co-expression with genes already linked to it

Genes (200):
pigo-1 msh-5 par-3 depd-5 bmk-1 aap-1 mut-7 glo-2 rgr-1 csr-1 ufd-3 perm-1 fbf-1 fcd-2 drp-1 uba-1 mre-11 egl-45 rde-1 wee-1.3 ima-2 toe-1 sin-3 tbcd-1 pgap-1
smgl-2 rme-2 icp-1 hda-6 nfi-1 cpb-3 rpb-2 cgh-1 rrf-3 nmy-2 cul-3 Y57A10A.31 cdc-48.2 hira-1 ama-1 R06F6.8 ubr-1 apc-17 tat-3 msh-6 glp-1 scc-1 tbck-1 luc-7L3 uba-2
lars-1 vps-54 zyg-9 vps-35 sftb-1 wrn-1 rtel-1 cdk-11.1 psme-4 egg-5 tbc-9 phka-1 mdt-17 xpf-1 taf-6.2 K12D12.5 Y54E10A.11 ego-1 ythc-2 trr-1 rpn-1 natc-1 skih-2 prde-1 chl-1
pik-1 ocrl-1 mrp-7 rcor-1 dna-2 ptc-1 rpc-1 chs-1 ZK973.1 gpa-16 gld-1 glh-2 ani-2 dhc-1 emb-4 him-6 cep-1 K02F3.12 dog-1 C17G10.1 rpoa-2 mrp-4 mog-7 rnp-8 wago-1
pms-2 cmtr-1 orc-1 polh-1 alkb-8 him-3 vha-7 met-2 klp-19 Y48C3A.20 fbf-2 atm-1 pole-1 let-363 ddb-1 rpn-2 lem-4 clk-2 such-1 prg-1 exo-1 T16G12.6 npp-10 sart-3 ipla-3
klp-18 F23H11.2 fan-1 C27D9.1 cas-2 npp-16 polq-1 xpb-1 rad-50 ced-3 ppw-1 cdk-2 vps-16 ubr-4 hsp-90 eri-1 gly-14 prp-8 puf-8 atl-1 Y48B6A.10 tim-1 kca-1 parn-1 cua-1
gcn-2 vps-51 elpc-1 sep-1 thoc-2 glh-3 sdha-2 mtr-4 him-1 drh-3 msh-2 parp-1 pold-1 npp-14 znfx-1 T05H10.1 cye-1 pash-1 parg-1 spd-2 nfx-1 xpd-1 nte-1 lex-1 eel-1
cpsf-1 tbc-2 cku-70 cec-10 ani-1 xpc-1 cyk-3 F52C6.3 gla-3 rga-3 let-716 par-4 imb-3 F55A11.4 disl-2 egg-4 apc-1 dcr-1 sel-5 npp-9 scc-3 srgp-1 plk-1 sinh-1 athp-2
